Set: Heart (part 4 of 5)
Species: Homo sapiens
Database: Enrichr library Jensen TISSUES
Set type: genes or proteins expressed in a tissue or cell type
Resource: http://tissues.jensenlab.org/

Genes, continued:
CHD1, AP1B1, NEK8, SCN8A, ITGB2, H2AC16, YBEY, CIAPIN1, PDGFD, TRPS1, HSD11B1, GAREM1, CAPS2, GPRC5B, NCAPG, KGD4, PLD3, MYCT1, HPGDS, TPRG1L, PSMD6, MOK, CD6, PHF14, ATP2A1,
PLAA, C14orf180, GMPS, CAD, NASP, PWWP3B, ANKRD42, CACNA1H, ALK, SLC2A8, CLTB, AHSA2P, FN3KRP, TMEM220, ARHGAP24, CLEC14A, UBN2, OTULIN, SPCS3, OR10G3, CDH4, AKR1C1, RNF220, ASB1, ZBTB45,
CALM2, CYREN, GSTT2B, DNAJC16, SOX6, ASTN2, NR0B2, H2AC6, CENPK, SYCP1, ATP11B, GSX1, ACCS, SLC25A20, EMC4, PHYHD1, CINP, ZNF148, CD52, SEPTIN2, ALG2, RNPS1, IREB2, MYO5C, AOAH,
NAA35, PURA, CFAP61, REEP5, NR5A2, CST3, ZNF423, ERCC6, PPP2R2C, ARL15, IL1B, DAD1, KCNA3, PREX2, MTPN, BIRC5, MTX2, C19orf33, AP4S1, PTEN, RAB10, MMGT1, DGKI, RPS20, TCTA,
ABI3, CCT3, UGCG, SP6, EGR4, MAP3K20, MLLT11, MT1E, ELAC1, RNF146, ABCD1, BBS9, ATP6V0A1, SEMA4C, FN3K, PAK3, NUB1, ZFR2, ST6GALNAC5, PRPS1L1, FAM76A, HTATSF1, STRN, NUP214, TMEM79,
STARD13, PRPF8, SMG7, SALL4, AMDHD2, RBM27, MYO15B, FUCA2, SYMPK, PLA1A, FAT3, H1-2, URM1, GRAP2, SNED1, GAB1, ZCCHC12, H2BC12, TTC23, CNOT6L, GJC2, GRSF1, ZNF562, RASEF, EDF1,
MND1, PRRC2B, ZBTB1, S100A11, ADORA1, CNTRL, OTUD5, NLRP12, TLN2, CLIC1, PRCP, IER5, F2RL2, GABRB3, ORAI3, CTSG, SIKE1, CHEK1, PRMT6, TCERG1L, NFKBIA, COL5A1, ASB10, GMDS, LCP1,
DPF2, BASP1, SLC35E2B, PGAP2, POLR2F, ATAD3C, POLR2G, PEAR1, XRN2, APOBR, TKTL2, NFX1, DCN, KIF1B, TYRO3, KANSL1L, NEK7, GSAP, DMRTB1, TDRD12, TNFSF4, MAP9, PRSS48, EPAS1, CD300LG,
ZNF44, DDX46, MOB3A, ETV5, SCUBE3, ZNF594, EFCAB6, MED24, UNC45B, NMRAL1, AIF1, ISG15, COL11A1, ELOVL7, ZNF302, KCNH4, TDRD9, PRNP, RTN3, SBF1, ZNF573, LSS, ARRDC2, SUCLG2, LOC728763,
GZF1, MRPL51, CCDC191, TGFB2, DLG3, LHPP, TAB2, TGFB3, RIC8A, CYTH2, PLPPR2, EIF2AK3, KDM1A, ZNF75D, NAP1L3, CD2, RPAP1, PRR25, MTMR14, ACBD7, UQCRC1, ACAD11, DICER1, ACP6, H2AC4,
MEOX2, ACSM5, CD2AP, HPS1, ZNF639, MTMR12, MKS1, NBPF20, HDLBP, GPR65, RAI1, CAMK2N2, NBAS, BMP2K, IRF9, ADCYAP1R1, FEV, PLBD2, PLCXD2, GTF2E1, NUDT9, SEC14L1, CD37, APLF, CFAP251,
CXCL12, NAT16, STX8, CIAO2A, SDHAF4, EFHC1, RBM42, TRA2A, TSHZ1, RBPJ, POLR2A, MCAT, MPEG1, GALNTL5, MEGF6, NKX6-1, EPB41L2, NIBAN1, THEM6, LAMC3, IFNAR2, UTP6, MPC2, HSPB6, NIBAN3,
ABHD5, SEC24D, RBM14, TNS1, PARP16, ADGRF5, MATN3, SLC5A3, TAF8, ABTB2, PLPBP, SAG, LOC100286914, RING1, PPP4R4, LYL1, LRRC14, PRCC, SYDE2, RALA, STON1, FOXO1, GPR153, ADGRE2, LCA5,
PTPRK, NAGS, SCO2, BMPER, TRAPPC10, PTPN18, NOL10, BIVM, FOS, RPL7L1, KTN1, DDA1, GNE, GRPR, RANBP1, SPAG16, QDPR, ZNF211, FYRD1, MT-ND2, AKNA, ADCY8, ZBTB18, PABPN1L, HBZ,
MTARC1, ZSCAN9, SLC25A12, CASP6, KLF5, TXNL4A, SLC35B2, NUMBL, ATM, TMEM260, ALDH5A1, TP63, SIGLEC1, CRYZL1, ARSJ, PTK2, CLDND2, CDKN2C, RCAN2, SIPA1L2, TRIM5, ZNRF3, DFFB, MLX, REXO2,
ANKRD49, BRAF, NOP10, PHF2, FBXO42, SSC5D, ACTRT3, CCT4, A1BG, FUZ, MEDAG, SAR1B, RGS5, ENAH, POTEG, NUDT8, KLF14, RBCK1, MVB12A, WDR81, AMPD1, ZNF773, LRRC15, YAP1, UPF1,
LRRC61, IRX2, RDM1, PHF23, IQCK, DHX40, MCOLN1, IQCN, NUP210L, CDYL2, PACSIN1, NEO1, IFTAP, CARD9, C1QTNF1, SIGLEC15, INPP5K, PUDP, CNGB3, QKI, INPP4B, COPS7A, ZSCAN12, ATP1B2, CYBC1,
PPIE, ING3, OCEL1, IRAG2, MAK16, TGFBR3, FAM47E, PUM3, PLCD3, TNRC6C, WDCP, TNK2, MAGED4B, MUTYH, SMIM19, ZCWPW1, UTP11, UVSSA, RABL2B, REPS2, FRA10AC1, SNTA1, MOB3B, ZBTB17, CEACAM5,
CEP57, SMDT1, ZNF696, DENND5B, PRMT8, RPL29, DCXR, RGL2, ZNF112, ZRANB2, DVL2, CASP3, DCAF4, COLGALT2, PHF8, TTLL7, PEPD, DBX1, PRKCQ, NAV3, IDH3G, SF3B3, SRP68, C5orf34, RPL22L1,
DHCR24, SMG6, MTA1, BHMT, MINDY2, EXOC3L2, EHMT2, CEACAM4, TBX3, PLCD4, WEE1, MICALL1, PLRG1, GABBR2, IFT70A, ZNF692, CD36, PRKDC, CFAP52, F8A2, HSD3B2, TRMT1L, FKBP3, NTF4, LMBRD1,
SH3BP1, UBE3C, FASTKD4, CADM2, SSTR1, TRAPPC11, TNS2, SLC46A3, SUMO3, ALKBH4, IGSF21, RNPEP, MAP6, TM6SF1, SMARCA2, RNF13, PTBP1, MCAM, RIBC1, RWDD1, TNFSF10, SNIP1, NTAQ1, STAMBPL1, CDC42EP4,
CRIPTO, LOXL3, DERA, NICN1, DPCD, CXCL5, LRRK1, CCL15-CCL14, HSD11B2, TMED5, FKRP, PDAP1, DGCR6, COMMD9, KHDRBS2, SEMA4D, PRDX5, CORO2A, MAD2L1BP, FHOD1, UNC93B1, GAPDH, RSRC2, FAR2, UBA7,
LRIG2, RHOB, OTUD6B, ADCY10, FGD4, NDST1, PIGV, ZFX, SFPQ, WDR75, SH2D3A, HPN, CLTCL1, LOC100996584, COA5, WDHD1, HOMER3, LUC7L3, WHAMM, TMEM59, TOMM34, KLF9, CDR2, CCDC121, SERAC1,
MRGPRF, CALML4, C4BPB, DUSP12, ZNF19, HECTD1, TOMM40, NFYB, GBP5, ZIM3, SLC6A2, RHBDD2, STUB1, WDR18, ADAMTS13, B3GALT4, TSPAN4, MPHOSPH8, MRPL43, BCAR1, MEFV, ZNF678, WDR48, RILPL2, TOLLIP,
TMEM50B, IMP3, YIPF6, DCUN1D3, DTD2, ASMTL, PFDN6, PRR20E, PTH1R, TOP6BL, FGR, NDUFV3, NWD2, LOH12CR2, CSF1R, ASCC3, MIIP, HSF1, STAG2, PDXP, FSHR, SLC22A17, NUDT7, CHCHD1, TMEM43,
GFOD2, MARS1, DRD5, TNFRSF25, ANKRD31, POLR3C, CNNM3, EIF5, ZFP3, HMOX2, AK9, PLAC8, GFM2, TRPM7, CAMK2N1, ITGB4, TRAPPC8, LSAMP, MSANTD4, GIMAP8, NUGGC, ACAT1, TTLL5, FBXO16, ANKRD40,
MCRIP1, TUT1, ANGPTL5, RLF, DNAJC17, H2BC15, MMP11, ZSWIM9, DDX5, LDAH, H1-4, EFNB2, PKP1, PTPN21, KALRN, ODF2, ZNF239, CEP15, WDFY3, AQP9, NUP85, PPP1CB, CNN2, TET3, POLR1H,
LRWD1, PAK4, FAM124B, NR2F1, KIF16B, TRMT10A, Q9H388, ECRG4, DTWD2, NPHS2, SHARPIN, MXD1, ACTL8, ICA1, CACNB4, GOSR1, FRG1, RAMAC, GNAS, GRK6, SMAD3, COX7C, DNAJC3, TSPO, POP1,
AC026703, FGF11, ZNF468, SYNM, PTCH1, GNL3L, TSPAN13, WRN, SV2C, CCDC9B, FTSJ1, TUSC1, SOX5, PPARD, MUSTN1, L1CAM, NDUFA1, AQP12A, PPY, P3H4, PDE5A, AFF2, DDX10, ZNF528, VSIR,
ADPRHL1, ATP8B1, WDR54, EMILIN1, SYN3, APP, EXOSC10, PSTPIP1, SSX2IP, XKR8, MAPRE3, RNF103, KRABD2, UBQLN4, MRC1, NUDC, WDR83OS, CIDEB, HADHB, CHRNB2, SHROOM1, PALMD, DUS1L, GIT1, VMO1,
ALPK3, AHSP, SPACA9, SELENOH, ANGPTL3, EHBP1, DECR2, SMCO3, MRPS34, SLC48A1, NDUFB2, RETSAT, RAB19, CTDSPL, IFT54, TOX4, SLC30A3, ARL13B, RPL39, TTC28, SAMD14, SLC39A11, MAU2, F8WDT6, SIGMAR1,
CHRM5, TLE1, RHBDD1, CDHR5, PITX2, FTL, CALM3, C1orf115, KRR1, CHRAC1, EARS2, PGAP1, CHRDL1, CEP192, KM-PA-2, ATP6V1A, PAPOLA, ZNF654, KPNA7, DHCR7, NOP53, HSPB1, ID3, CSE1L, MARCKS,
IGSF10, SUGP1, INTS6, CDH6, SLC35D1, COG4, SLC35A1, SLC35B3, CRYBA2, LEMD1, NAT2, EGFL7, PNMA8A, TPPP3, TP53I3, UBTD2, GNB2, BFSP1, TDP2, SERTAD3, RNF122, CASTOR2, SLC17A7, PLS3, ECSIT,
ADCY3, ENTREP3, MPP3, RGS1, CENPF, TIMM50, CLNK, RPS6KC1, USP28, ATP6V0E1, SNX32, BCAS2, ZNF579, SLC25A37, NTN4, PZP, ASB16, KDM8, DEFA3, PHKG1, DARS1, BOD1L1, PDCD2L, BAMBI, SLC4A1,
MRPL18, EVC, KAT8, MKRN1, MRPS15, PPP1R3B, MCTP1, CEP126, SREK1, MBTPS1, LIN7C, CRTC2, CLN8, SCP2, TNRC18, VPS50, CFH, C8orf82, TSPAN33, JMJD7, CCL11, GOPC, KNG1, ZNF417, FZD1,
WDR49, SSBP1, TRAPPC13, FCRLB, CHSY1, TMEM54, CHMP4C, BTNL3, SLC6A8, LRRC1, MAFG, CC2D1B, MOB2, FAM120A2P, TRAFD1, GPBP1L1, VAX1, WWC1, ZBTB49, LOC101060101, PPP1R14A, ARHGAP30, NAMPTP1, PHKA2, SRPX,
CEPT1, SSX1, MMP2, IL24, AWAT1, XYLT1, SLC66A2, TMEM248, PRRC1, TMEM87B, SETD6, DDR1, CUX1, SLAMF8, LY6G5C, SUPT7L, SLC7A6, CBLB, SEMA5B, CAPNS1, RPS6, MPPED2, ZSCAN29, BIRC2, TEAD2,
MRPL54, RAB3C, HSPA12B, ABCB1, B3GAT2, ZNF586, ARPC1A, PCYOX1, PLA2G2A, WDR17, NLRP3, TACC3, RNF138, FAM133B, NUMA1, FAS, MAP3K5, POLR2K, ZNF768, CCSER2, P4HTM, STBD1, SLC1A3, NEGR1, SLC38A11,
IMPDH2, ALOX12, PDE1B, ELP6, ATP1A1-AS1, TMEM132C, ALAS2, ALG9, MT1B, TRPC1, PXMP2, LYPD1, INTS10, UROS, APOBEC3C, RNF157, SAP130, TMEM59L, PRSS8, DDR2, TMED4, TPRN, SIRPG, RAG1, GJA1,
LYVE1, RPS2, QPCTL, VGF, CHPF, FBXL4, TNPO3, IBTK, OSBPL8, SLC24A4, KLHL22, SMARCB1, ZNF285, BTG1, TAF7, PON1, ZMYND19, IGF2BP2, PLPP5, SESTD1, BEX4, AGPAT3, COQ10A, NAB1, ZNF569,
HES7, SMOX, UCMA, EPS15L1, PRDX2, TRARG1, BTBD10, SGF29, TRIM21, NOMO2, TMEM169, KIN, STXBP4, PROKR1, TMEM254, TUBB2A, ZFP36L1, PKM, THG1L, RNF11, SLC35F5, ZNF407, PGAM4, PCDH11Y, XBP1,
SLC67A1, FIRRM, YIPF2, SNAPC5, RABGGTA, AHCTF1, MT-ATP8, BCCIP, LYZ, NT5DC2, ANO2, THBS3, CD72, TCP11L1, ALDH1A3, TTLL13, TCEAL2, CDK4, ELN, TBX20, SRPRB, KIF12, KIF2A, ZNF280C, CLYBL,
SLC8B1, SV2B, CEP170, GSTA3, GP5, PIK3C3, ADGRE5, ANGPTL1, RPL18A, SEPTIN10, AKR1B1, ATP2B1, ARID5B, STARD10, TBC1D4, ANXA11, PSMD7, UBE2E1, FAHD2A, CNBP, ZFTRAF1, SULT2B1, KMT2A, CCL8, MLH3,
CREB3L2, TNFRSF11B, FERMT1, ENDOG, CCL14, TFG, ZNF208, RNF170, CAPZA2, YIPF5, RPN1, TRMT1, PTPDC1, PIP4P1, TENT5A, ZFAND4, GSN, RPUSD2, KRT77, SLAIN1, VNN2, ESR2, KSR2, GOLGA6L9, SLC39A7,
CD300LF, ANKMY2, AGO2, INSIG1, ITM2B, STRAP, PFDN1, FCGR2B, WNK3, ANKK1, STARD5, HUWE1, CHTF18, SGCD, GSS, CARINH, PNISR, DCAF11, HMGN5, ZNF620, UBE2B, KMT2E, SLC16A2, RHBDF1, WIPF1,
PPP3CC, RWDD3, GPSM3, ZNF709P, CCDC117, CFAP418, RGPD8, ASB7, CCL19, ADGRB3, ZNFX1, EFTUD2, ITSN2, CSRP1, PLEKHA1, PSMG4, ZDHHC7, TPM4, ZNF677, SFTPA1, APLN, MTF2, TMOD3, AUTS2, CAPZB,
VPS28, SORBS2, MOCS2, JAKMIP3, PNO1, DNAJB1, HSPB8, HERC3, KCTD7, PTPRCAP, SNRNP200, ZNF550, AKR7A2, DIDO1, MRC2, EXPH5, MOXD1, PRELP, KLF13, PPP1R35, RPS6KA2, ZNF385A, H1-10, STMN4, TBCCD1,
MED13, SEC23IP, NT5DC1, CDR2L, GRK4, IL17RE, IGBP1, ARHGAP27, TLE3, RPSA2, SLC25A23, ZNF674, TSPAN9, BET1L, EZH1, TRAPPC4, CECR2, MACF1, UBL7, RPS16, NOP9, LIN7A, SNRK, BTN2A1, CXCL3,
TSPAN7, KNSTRN, MSMP, CCNL2, ZNF415, MCMBP, FBXO21, ZNF385D, SULT1C3, SERINC4, MANEA, TRMT10C, ZNF610, B1H0U8, APOBEC3F, CCDC66, AMBRA1, DIABLO, HECA, PFN1, CCDC25, CCDC71, ZFP82, SNRNP48, COBL,
SCARF2, MTPAP, BTBD8, ABCD4, AIG1, KIRREL1, ZBED4, RASGRP3, IRF8, LRRC8B, NMT1, MAP2K1, RNF180, EFEMP1, PCIF1, ZBTB43, WFDC3, FAM50A, RPE, GTF2A1, NLGN1, KIF21B, IFT172, ANKRD63, FRMD5,
MROH6, PSMD9, TAT, GAB2, ZNF320, CDHR3, PTPRM, AMN, ALDH3A1, YIF1B, RYR2, ITK, TLCD3B, PTPN6, KLHL34, SH3GLB2, COMMD1, TP73, TSPY3, PGR, POLR2L, MAP3K10, YWHAQ, STK17B, CHMP4B,
DCT, MMADHC, TAGLN3, HOXB3, SCN1B, ZNF277, NXT2, TAF5, ITPA, CT45A5, JADE3, NMD3, DPH5, ANTXR2, NFE2L2, RPS10, RPAP3, FSD2, OCA2, ARMC9, ATF1, RUFY2, GNG11, CCDC186, BPIFA3,
ENKD1, TRIM41, HLA-DMB, SNRPE, DCD, CASP7, SHCBP1, RNF123, TRABD, PRKAA1, MRPL33, SETMAR, BLTP3B, GBX1, ZCCHC7, RMC1, PRMT1, NDUFAF4, PTPN7, NUP133, YWHAZ, MECR, SIAH1, UBE2W, FAM89A,
TRNT1, ATP8B4, GGPS1, GBA1, CSTF1, GXYLT2, CD200, CYP11A1, CTSF, CFLAR, GPD2, PSG11, PNPLA8, H4C7, C6orf163, NHSL1, ZKSCAN8, H2AC12, ENPP4, NPPB, ADA2, USP12, ZNF782, MYG1, GEMIN7,
DET1, PHF5A, PRMT3, ST7-OT4, SDC2, FGD5, RPL10A, SLC25A13, SAFB2, ANKRA2, H2BC5, EFR3B, H2AC11, SAMD11, ZNF135, SPMIP9, TSPAN5, NAA10, WAS, P2RY6, PPOX, HTRA2, ATP2B2, THEMIS2, PLCB1,
KRT78, POMP, MRPL15, FBXO11, SNX9, RASGRP2, PKDCC, MCEMP1, GAS2, UBR4, RB1, RPS4X, SYF2, PRORP, KEAP1, LBH, ZIC4, MAFB, COX10, CGNL1, SERPINA4, MRTFB, CDNF, RECQL, PPM1M,
SLC71A3P, ARL6IP6, TSPYL4, SLC10A7, LNX2, P4HA2, UQCC6, SELENBP1, SOX13, SHANK3, NPLOC4, MPZ, KRTAP2-1, KIDINS220, KLHL3, CMTM4, JMJD6, HJV, GAB3, CNST, MPND, VRK3, TPP2, PADI1, SLC25A47,
PDE6B, BICRA, SLC25A29, C3orf18, SYNCRIP, MAOA, GJB6, ZNF611, CHST13, NPY1R, GNAI3, SDR39U1, ST3GAL2, ST6GALNAC3, KLHL41, ZNF786, PHB1, H3-3B, SH3GL2, CLN6, CHST12, IFI44L, NRDE2, STX12, ST8SIA2,
CHD9, MRM1, UBA3, ACHE, EEIG1, DLD, GUCA2A, LBP, RBP3, RCN1, BCLAF1, ARMC3, ZNF221, TRIM49B, SEPTIN1, FTCD, TBCEL, DNAJA3, PRAM1, ANXA9, SUDS3, MTX1, MSR1, PRR20D, BICC1,
TP53INP2, ZFYVE26, NBEAL2, PPP1CA, GALNTL6, NME9, NPY5R, ERO1B, GCN1, SNRPF, EHBP1L1, SOCS1, RBP1, ZCCHC8, MYO1A, OR52K1, NRSN2, PSMC3, PARD3B, EPB42, COL7A1, SLC16A12, NUDCD1, TM7SF2, GTF2IRD2,
SLC25A40, EYA3, FBXW7, BRI3BP, SFN, WBP1L, NMNAT2, NDN, PER3, FBXW10B, GASK1A, SLC38A6, EIF3B, H2AC8, P2RX4, ZFAND2A, OFD1, RBM15B, ZNF593, OTULINL, AKIRIN1, NQO2, LDB3, VSTM4, SMC1B,
CEP78, SHB, TCN2, PPAT, SLC25A3, HLA-F, FDXR, MIMS2, CDC42SE1, SAP30BP, SNX15, VCPKMT, PIGG, UTP18, TM9SF3, APBA2, ENAM, AKIRIN2, TMEM68, NIN, STOML2, CEP43, SUB1, IL10RA, TAPT1,
PACS2, ENTREP1, GNA15, NMBR, PDCD2, EIF2AK2, SETD1B, CREBZF, PF4, NEK2, ADNP2, CLEC18A, LL0XNC01-19D8, NHERF1, PSMB1, PANX2, POMZP3, OLA1, NEXN, TMEM259, RHOF, ANXA1, TNFRSF10A, CDKN1A, ANKRD36BP1,
POU3F3, PANK4, ACY1, CD14, WTAP, IMMP2L, GSG1L, RDH14, INTS13, AP4M1, MORC4, SLCO2A1, ZBTB46, UBE2O, TBCC, KATNAL2, PTPN11, DPY19L4, TESPA1, H4C12, TTLL10, ABLIM3, NSUN6, RPL6, SLC1A2,
AGK, CDR1, TOR1AIP2, ICAM3, NSUN3, PES1, PRKAG1, MIS18A, EGFR, GCC2, ZYG11B, SPC24, TPST2, PLK2, RAB2A, JMJD8, PEMT, ATP6V0C, KRT25, EPHA2, TAF4, PPFIBP2, BCAS3, SCP2D1, HTRA1,
RPL21, TMEM185A, KARS1, ST6GALNAC6, NANOS1, QTRT1, ELOVL2, RAN, MATR3, ZNF554, SNX10, ABCB7, KY, PSKH1, CFAP300, DPM3, EYA4, PPIL4, PTGIR, DNAJC11, NRXN3, TNNI2, DIS3L2, PTCHD3, ZFYVE9,
COL4A5, GRIK2, STARD3NL, CCHCR1, NAA50, MDH1, MRFAP1, COL11A2, TPP1, IRAK1, RAF1, FGF10, SMTN, SPRYD7, ZNF780B, MYL7, ZNF383, RGPD4, LRRC4, CR1, RBPMS2, DYNC2I1, RBM12B, CRABP1, YY2,
ARIH2, WDR12, BCAP31, FBXW5, VCPIP1, ATAD5, RNF152, ISCA2, LILRB5, SAMD9L, NFIX, PLEKHM3, CEP162, RNF150, GORASP2, ZDHHC3, MMP3, RPS3A, TMEM50A, PPP2R2A, NDUFS2, ATP5PO, MCM2, EPHB3, GGT5,
GPATCH8, B3GNT1, TEAD1, NHERF4, HS1BP3, OTUB2, FBXO5, P2RY2, JAML, RBFOX1, PLSCR4, MTMR2, ABL1, GANAB, ARHGEF5, NBN, TRAF3IP2, NRBP1, DNAH1, HBG1, STRIP2, LEP, CHM, AACS, REPIN1,
ZNF543, EPPK1, AP4E1, NPTXR, KLHL18, DRC5, COPS8, MUC5B, LOC728741, PPIL6, SH3TC1, BCAR3, ASXL1, ACAP2, PDE2A, WDR7, TSSC4, ZNF177, NRCAM, BBOF1, COPG2, COX7A2L, LAT2, IWS1, RGL4,
EHD3, HLA-E, HSP90B1, TMX1, ERAP2, DEPDC5, PDHB, SS18L2, SLC25A14, ISG20L2, CSHL1, SLC33A2, ICAM2, CALM1, NR2F6, MGAT4C, GDF3, HERC5, FRRS1, ERC2, CLDN11, ST3GAL6, MED12, KLHL27, COL8A1,
ZNF875, C11orf96, HLCS, RPS6KA1, PA2G4, PCOLCE2, DDX3X, PDE3A, CENPE, NXF2, NFS1, ALKBH5, FAT4, MPP2, NAA15, ETNK2, RAB8B, AGAP2, JAG1, ARMCX2, COL14A1, NKX2-4, ZNF747, FMNL1, VPS13D,
PSMF1, KRT32, SHKBP1, LAMTOR1, MET, ELOA2, RUVBL2, INO80D, CILP, METTL18, NPTX2, ZFP62, RAB8A, TBKBP1, CDV3, GCM1, ANKRD18A, ANLN, MRPL35, ETFRF1, LGALS2, TENM4, ZNF454, IARS2, EIF3M,
FAABTP, ADCY7, PLEKHA6, SGIP1, ANKRD54, LILRB1, ZNF32, SEMA6B, GTPBP2, COQ2, DXO, H4C9, RSPO2, RAB27A, BHLHE41, JMJD4, RPL10, SAA4, COL20A1, PDE10A, PTGS1, B4GALNT3, GRPEL2, FAM216A, DSPP,
CCDC14, DOCK8-AS1, CNPPD1, NENF, PLXNA3, ADCY4, EIF1AD, GRID2IP, CLPTM1, IGHMBP2, NAXD, DMTN, UCKL1, GALE, DCAF8L1, GTF3C2, GPR18, CMKLR1, CDKN1B, XPNPEP1, PRKCA, CERCAM, PCGF1, SCAMP2, LIPA,
KDELR3, SLC39A6, PIKFYVE, CNTN1, COMT, STK10, RASIP1, DYM, PCDHB2, CCDC80, BBS1, UBTF, AGPS, METTL26, XAGE2, VPS4A, LRR1, LCLAT1, MIB2, FXN, RFC3, VAMP1, PSG5, PIWIL2, TMEM9B,
ZNF746, KCNK13, KBTBD11, LEMD3, MLLT3, SCRG1, LRRN4, BZW2, GSTA4, EPC1, PIK3R5, RBM8A, SMARCC1, EPS8L3, KRT37, CCL2, SNX24, MYOF, PENK, EPS15, TM9SF4, ODC1, SERPINI1, AVIL, RAB6A,
PTX3, MEOX1, LARP1B, TRIM51, AOX1, DNAH2, DOK6, GLIS3, ZC3H12A, ITPRID2, PPIA, KRTAP2-4, SERPIND1, CACNA2D2, ZNF69, SLC29A1, GINM1, RMND5A, GPLD1, DAZAP1, FASTKD1, ABHD3, CLSTN3, RSBN1, ATG9A,
ZNF76, TRIQK, BEX5, SLC22A5, LOC81691, GBP2, ASB2, PRDM16, PHKG2, KRTAP2-3, CPXM1, SCAF4, MRPL44, ACAT2, PRDX6, CEP85L, DEPDC4, DCLRE1C, ENTPD1, NEU1, COQ7, COQ6, IDS, SHC4, ZNF77,
SLC25A19, PCDHB13, HCFC1, ACSL3, ZMYM5, IQSEC1, OGT, PRAP1, GRAMD1C, SPINT2, PAM, C11orf24, TPI1, TMEM53, ABLIM2, TBCA, ZGRF1, RAD1, CALCOCO1, ZNF22-AS1, ZBTB3, TNIP2, GPHRB, DSC1, CEP170B,
RNPEPL1, BCOR, ARHGEF17, TCEA1, DUSP11, PLXNB2, PNMT, MAP4K2, SLC20A1, NRIP2, PRTG, TRIM16L, TMEM97, F3, AGBL1, ABHD12, SLC17A1, PSMA3, CCDC183, EI24, SYNJ2, ZC2HC1C, ZNF397, PHF21B, ZNF197,
HMGCR, AMPD2, STOM, CST6, EXOSC4, NLRP13, GATA5, CCM2L, OTOA, SETBP1, GUCY2C, RPL11, ARHGEF4, PSMB6, PLEKHM1, PKP4, GRHL2, COPZ1, GATAD2B, LOXL2, R3HCC1L, THAP2, HDGFL2, BORCS8-MEF2B, PARP4,
MS4A14, MEIS3, DNAI7, RABEP1, IL21, PHLDA3, ZNF585B, APBB3, SNRPG, GIT2, LSM6, YKT6, KLHL21, LTV1, UBL3, DIRAS1, PGGT1B, TM2D1, ZFP1, SPOCK1, NANS, ACSF3, KIF21A, CARMIL1, SCAPER,
STXBP2, MAP4K3, LIPG, SNCG, DGUOK, RNF213, ANXA4, SSR3, ITSN1, MOV10L1, C3orf52, ANGPTL4, ZC2HC1A, AHI1, NAGA, DSEL, PLIN3, GNA13, ZNF765, SSPN, PDS5A, PRORY, DNAI1, ATP5F1E, CSDC2,
XRCC2, PPHLN1, CENPT, G2E3, TKTL1, GCLC, C1orf52, UGGT2, NT5DC3, SULT1C2, TCEAL8, STK3, MOSPD3, EIF2B2, TMEM163, LRRC20, TNFSF13, PCARE, COQ8A, APMAP, TTC12, PHTF2, TMC6, LTC4S, ASB18,
CRYAB, CCDC32, ARMC6, SPTLC3, H4C6, SHC1, UGDH, RPS18, SLC25A35, CRYL1, USP45, SEPTIN11, ROPN1, RNF214, CYP3A4, PSAT1, EBF3, DIO2, ZC3HAV1, LETM1, SLIT3, DNM1, AGAP5, TGOLN2, TTN,
VDAC2, ZNF419, LRRC32, FMR1, ANKRD36C, CPNE7, BACE1, RHOBTB1, ALKBH1, SFXN5, VAMP7, PPP2R5E, MDN1, CDKL4, ARID3A, HLA-DRA, E7EQU4, KLF15, CLIP2, DNAJC25, CALML6, PDE4B, ELANE, GGH, TGM5,
TAS2R46, GIMAP1, TBL1X, AP5M1, CCNB2, COPRS, FLNC, XIAP, PDCD10, FRAT2, DOK2, TMTC3, PUS1, ZNF599, EMILIN2, GEMIN4, ZNF184, XPC, ADAMTS5, ALDH1L1, EFHD2, CYP2A13, CRLF1, ANKRD53, CALCOCO2,
MRPL42, VNN1, METTL24, PGF, ACADL, EXOC7, ZBTB4, SLPI, GJA4, CD109, EMP3, H2AC17, ABCA7, QTRT2, MAPK4, BNIP3, LPGAT1, OBSCN-AS1, DHX37, TXNDC16, METRN, LYNX1, ERI1, IL11RA, MVD,
ALDH1A2, FRMD8, RMDN2, FLOT2, SMARCA5, KHSRP, SMIM29, LPCAT4, POU2F1, ENTPD2, C1orf216, TMEM25, E2F4, ARHGEF9, UBL4A, SEMA6A, TNFRSF19, MYH15, NDUFB8, HNRNPH3, TMEM179B, MME, ANOS1, METTL16, KRT28,
ABRAXAS2, MRPL37, NDUFAF1, PTGER2, ACTR1B, APTX, RAB3A, MRPL3, FCHSD2, H2AC19, GOLGA8K, TANGO2, SLF1, ZNF805, ENOSF1, PTP4A3, PLPPR5, DYDC2, SLC44A3, BCAP29, TYW2, SLC39A8, FEM1C, TIGD3, UQCRH,
SLC39A14, POR, DHRS9, SHLD1, RFPL4A, BTBD2, ARLN, ACADSB, CPNE9, IGF2R, CDC42EP3, PSMA4, CBLN1, EMP1, ZNF777, CDH8, EIF5A, IFFO2, NUS1, ROGDI, SFTPA2, CTH, ZAR1, GGN, MRI1,
ZNRD2, ZKSCAN5, BAK1, TLCD1, ELL2, BCL2L11, TULP3, PUS3, NEURL1, WDR45B, SMURF1, PMVK, IFIT5, AMER2, NDFIP1, KRT81, RFK, FSCN1, UNC5B, RSU1, DGCR2, ABHD12B, ZPR1, MGAT5B, CYP4F2,
PXK, ANGEL1, RASGRF1, FPR3, MKNK1, PPP6R2, PRIM1, PAX9, HNRNPR, MTHFD1, RELCH, ZNF140, ALG13, RAB3IP, TRIP13, SPTA1, RAB37, PRKAG2, EEF1D, CKAP5, ZNF711, TPCN2, TBC1D13, RBM23, ZNF660,
DSG1, TCP11L2, IRF6, RANBP9, MUC19, LDAF1, DDC, SSR1, RNPC3, UBXN1, BCL6B, MBNL2, USP53, H2BC13, CAV1, TTF2, ILF3, U2AF2, LDLRAP1, DOK5, TMEM14EP, GABPB2, IGF2, DYTN, ADD2,
ESPN, TLR1, SMYD5, OSBPL3, SLC35D2, XPNPEP3, UBR1, RTCA, FRG1BP, PCBP4, PGLS, CCDC93, POLR3B, BST1, PDZD4, SMU1, NLRC4, TRAF6, NYNRIN, TFDP1, AHCYL2, RIOX2, PCDH9, RRP1, RINT1,
PLCD1, MYCL, FRY, RIDA, CDC42BPB, SERTAD2, RAB13, HOXD1, ZFP30, PLCXD1, EPHB6, VDR, LRIG1, TBC1D3, VPS36, LAMA5, WDR41, DPYS, EIF4G3, EXOC6, TRIM26, INA, ATF7, DNLZ, FAM174A,
DNAJB5, CUL7, LTB, NPIPB15, PCBD1, IGFBP1, PDK3, CUBN, NYAP1, SORBS3, RPL13A, RPL7, CBS, HECTD2, NDUFV2, ADGRD2, IQSEC2, FAM149B1, ALKAL2, ZNF445, FGL1, MISO1, CYP26C1, C4orf46, PIGT,
YEATS4, MB21D2, ALDH18A1, FXYD5, TEPSIN, MANF, NPC2, ARHGDIG, ATP1A1, VANGL1, FOXK2, NOL4L, WBP1, GMEB2, SCAMP3, KBTBD6, PGM1, COMP, A2M, DNAH12, TGIF1, CARMIL2, SPRYD4, EVI2A, DHFR,
IARS1, ACTR10, RFTN1, ORMDL2, TSLIG1, RBM47, TSC22D1, CEL, DSP, CHST1, KCNJ4, TMEM138, PTS, GSTA1, SDSL, LYSMD1, CHTF8, LMNA, ROS1, CNP, SSBP4, ZNF576, DAP, GABARAPL2, HGFAC,
MLEC, PGRMC2, AIP, APH1A, USP16, MLLT1, TMOD4, RASA1, BST2, ZNF507, HSD17B10, IL1RAPL1, B4DUG6, SLITRK3, TLE5, ZCRB1, SETD4, LRCH3, LMAN1L, VWA2, H7C1X1, ZNF461, DRG1, ARHGAP45, ARHGAP6,
LY96, PTRHD1, RBBP4, PYCR2, RRP15, MED11, TMPO, KRT13, JAM3, TMEM177, VEZF1, CCER1, NDUFB11, MAPKAPK2, TRDMT1, NT5C1A, FAM174C, RIC3, ERGIC1, C8orf58, BCO2, FAM171B, CCDC180, DYNLT2B, CDPF1,
ZNF224, TARBP2, USP6, SNAPIN, GP9, OXT, ZNF430, ZNF490, APAF1, STIM1, STX10, G3BP2, ZNF816, ZNF2, SGCG, IFRD2, C7, SF3A2, NDST2, C9, PDCL3, VTA1, ADAM10, CHN2, GLUL,
SH3RF1, PLGLB2, PHF19, MAP3K11, ZNF438, TASOR, HCCS, LRRC39, RFXAP, PLSCR3, C9orf78, GTF2E2, CNMD, RAB5C, ZNF48, SGCZ, PROX1, CBX1, SERPINE2, ZNF581, TAB1, CYBRD1, HERPUD2, MAP1LC3B, ATXN7,
C5orf46, TRMT61A, TRIM52, DNAJC14, RNF114, SOX18, ESRRA, TBCK, FBLN5, MYORG, TEX30, CDC42BPA, MRPL1, HOXC5, MBL2, SELENOS, ZNF20, SOX4, TBCE, CLK1, CCDC87, TRMT44, RILP, ALG6, CXXC1,
VTI1A, COQ8B, SLC10A6, DDIT4L, HNRNPUL1, IFI35, RTRAF, BCL10, TM7SF3, SLC2A4RG, CDC42, OXSR1, TSPAN2, PSD3, APEX2, H2BC1, DUSP6, IL2RA, PWWP2A, PABPC1, HSDL2, ZNF608, ZNF860, LMAN2L, MBOAT7,
PUM2, MEF2B, SPIN2B, SDF4, TENM2, IGSF5, SLC46A2, TM2D3, KLC2, DLG5, SLC27A3, SPTY2D1, NIBAN2, ADGRB1, DCLK2, H1-6, EFCAB3, DAPK1, LASP1, CORO7-PAM16, TBC1D24, SLC12A2, ZNF582, C19orf47, SLC35G2,
IPO5, TRIM47, TUBGCP2, CCR7, PPP1R3F, KCNH2, TMSB10, RAB39A, RAB11FIP5, ATP1A4, RNF144B, EIF4G1, FRMD1, S100B, PLA2G6, KDR, MTNR1A, ADD3, ZNF214, KRIT1, GNG5, SETD7, SEC24B, CDK9, CCDC112,
WIPI2, HEXIM2, FBXW9, FSCN3, PTGS2, POM121C, RBM7, DCUN1D2, ZNF416, PIK3R2, GLRX5, USP46, TNNT1, EXD1, SPRING1, APBB2, ADAM23, SRSF12, TDRKH, SUGCT, CCL18, POLR2J, FOXO3, TANC2, ARSK,
HK2, HOPX, EBP, MCUR1, TRPT1, NR1D2, TMTC1, SLC7A2, ZFAT, GRIN1, STK35, CRIP1, CIZ1, ZNF596, GJC1, OPN1SW, HHLA1, NCKIPSD, MIX23, NDE1, MPHOSPH6, ARRDC1, SNX21, CCDC174, CHCT1,
APOA4, AHDC1, ARMC10, ZSWIM6, NAT10, LGI2, DIPK2A, C14orf119, GON4L, SLC40A1, SHOC1, RP1-241P17, PYROXD1, DDI2, ATP2C1, COXFA4L2, KLHL30, GYPE, SPTBN2, PKHD1L1, CCS, PLEKHA2, ATOSB, HPX, PGAP3,
MAF, NLGN4Y, DMRTA2, KCNV2, CAPRIN2, SPARCL1, DUSP1, MARCHF1, INTS7, DDX3Y, IHH, SH3GL1, CNPY3, BBS10, DEMA1, HPCAL4, MBD1, FOXJ1, LAMTOR3, ZNF30, MBOAT2, GRPEL1, MAL, ZNF534, HDAC7,
ZNF23, NXPE1, KRT8, LMOD3, SHPRH, STAB1, PCDHB11, TGS1, TSKS, UNC13B, PLEKHD1, SDHAF3, PIH1D1, ELMO2, PDE1A, CHMP3, SLC5A12, ZNF788P, SAPCD1, RUNX1T1, TTC1, TLR4, SERPINA1, CCNP, DRAM1,
MFAP3, JUNB, PIK3R3, DMWD, PHGDH, QSER1, PDLIM3, VAT1L, POU2F3, CAB39, SLC29A3, IL23A, ITPRIPL2, NSMAF, KCND3, CAMK2A, ADNP, CGREF1, POLG, GSTM1, YTHDF1, JUND, SCFD2, ATXN2, OGDH
